Organism: Homo sapiens
Source: KEA3, GTEx.coexp library
Content: genes co-expressed with the kinase across GTEx samples

Co-expressed genes (300):
KCNH3, SLC4A10, DLGAP1, RAB6B, ATAT1, NIM1K, SMIM45, KIAA1549L, JAKMIP2, LRRTM2, PNMA3, FAM120A2P, LRRTM3, DPF1, PTPRN2, FAM171A2, NOVA2, ASPNAT, SLC6A1, WDR7, ARL3, GAP43, NYAP1, ZDHHC22, SCG3,
FMN2, CLIP3, SYN2, RIMKLA, NRG3, AGBL4, AGAP3, RNFT2, DPYSL2, SLITRK1, C1orf216, VSTM2A, MAP6, SCAMP5, NR2F1-AS1, OLFM3, ANKRD34C-AS1, GABRA2, LINC01234, RPH3A, ABI2, SYT13, CTNNA2, BRINP2, SCN1A,
NAP1L5, PNMA2, LSAMP, TTBK1, SV2A, OMG, OLFM1, BEX4, BEX2, CDK5, CHRNB2, NSF, ADGRB1, MYO5A, GNAO1, DNAL1, CDIP1, DEAF1, CNRIP1, NECAB1, VSTM2A-OT1, TCEAL5, GDAP1, ARNT2, PREPL,
MAPT, HMGCLL1, CELF5, SERPINI1, PHACTR3, STMN3, CPNE6, FRRS1L, EPB41L1, NPM2, SYT1, C11orf87, GPRASP3, MAGEE1, TAGLN3, BRSK1, GRID1, MORN4, INA, KIFAP3, RAB3A, AJAP1, MGAT5B, CHN1, DLGAP2,
SLC6A17, CHST10, CSRNP3, SERP2, CTXN2, NRSN2, TCEAL7, NRCAM, ANKS1B, NRSN1, RTN3, SULT4A1, DPP10, GRM7, KIF5A, FBXO41, GLRB, MAP2, FAM168A, DLG4, BRINP1, SNPH, SMIM10L2B, PABPC1L2B, DCX,
DSCAM, CASKIN1, KIF1A, DLG2, BAIAP2-DT, MAP1A, PFN2, TMEM59L, C2orf80, YWHAH, CSMD3, SNTG1, KCNQ3, GNG3, PTPRT, IDS, CDH8, MOAP1, KBTBD11, RIMS3, NAP1L3, CLEC2L, JPH4, GDAP1L1, BEX5,
MLLT11, ELFN2, DCLK2, NELL2, NAP1L2, MIR124-2HG, KIF3C, ADGRB2, VAMP2, ATP9A, RALYL, PIN1, SNAP25-AS1, CHST1, TCEAL6, RGS7, CCDC184, CNTNAP5, ADGRA1, LINGO1, SVOP, BAALC, BRD3OS, CEP15, MAP7D2,
FBXO2, KCNIP4, ADGRB3, MIR9-2HG, MYT1L, LINC01122, NGRN, ATP6V0E2, SYT11, GRIA2, CA11, FAM169A, GRIN1, UCHL1, TMEM271, SNX32, SYN1, JPH3, PRKAR1B, RORB, BEX1, CAMK1G, WSB2, GNB1, TMOD2,
PPP2R2C, CTNND2, CEND1, HPCAL4, ABHD8, ATL1, FRMPD4, ELAVL4, MDGA2, PRKACB, GDI1, RIMS4, RAB39B, SYP, B4GAT1, CALM3, USP11, VXN, PLPPR5, PNMA8B, CSMD1, AK5, KIAA0319, CRMP1, PHYHIPL,
TERF2IP, CAMK2N1, PNMA8A, SYNGR3, FXYD7, PGBD5, TMEM132D, YWHAE, REEP2, CDK5R2, VSTM2B, LANCL2, PCDH9, PPFIA2, NOL4, LMTK3, GABRG2, HSD11B1L, APC2, FSD1, KIF5C, GRIA3, PHF24, DNAJC6, APBA1,
CIT, FAM81A, SEZ6L, LRRC4B, PTPRA, TPPP, CADM2, PACSIN1, SYT3, TSPAN7, ASTN1, CACNG7, PPP2R2B, ATCAY, KIF3A, KCNC2, PIANP, SYNJ1, SEPTIN3, PDZD4, HECW1, CNTNAP2, FAM171B, NAPB, CDK5R1,
NALF1, ARF3, LRFN5, B3GAT1, CACNG3, RUNDC3A, ARL6IP1, MAP3K10, NORAD, NCAM2, CELF4, TSPYL4, FAIM2, GABRB3, PTPRD-DT, TCEAL2, WASF3, ZNF365, LRRC4C, GABBR2, GABRA3, FBLL1, ERC2, FOXG1, MCF2L2

Kinase: MAPK10 (mitogen-activated protein kinase 10)
